Organism: Homo sapiens
Source: Human Phenotype Ontology gene annotations

Genes with this phenotype in their diseases (12):
- SMPD1 (sphingomyelin phosphodiesterase 1): Chronic visceral acid sphingomyelinase deficiency (ORPHA:77293, frequent); Infantile neurovisceral acid sphingomyelinase deficiency (ORPHA:77292, frequent); Niemann-Pick disease type A (OMIM:257200, 10/10); 1 more
- GLB1 (galactosidase beta 1): GM1 gangliosidosis type 1 (OMIM:230500, 50/84); GM1 gangliosidosis type 1 (ORPHA:79255, frequent)
- PSAP (prosaposin): Infantile Krabbe disease (ORPHA:206436, very rare)
- GM2A (ganglioside GM2 activator): GM2 gangliosidosis, AB variant (ORPHA:309246, frequent)
- HEXA (hexosaminidase subunit alpha): Tay-Sachs disease (OMIM:272800)
- ASAH1 (N-acylsphingosine amidohydrolase 1): Farber disease (ORPHA:333, frequent); Farber lipogranulomatosis (OMIM:228000)
- GALC (galactosylceramidase): Infantile Krabbe disease (ORPHA:206436, very rare)
- CTSA (cathepsin A): Galactosialidosis (ORPHA:351, very frequent); galactosialidosis (OMIM:256540)
- DARS1 (aspartyl-tRNA synthetase 1): hypomyelination with brain stem and spinal cord involvement and leg spasticity (OMIM:615281, 1/10)
- YME1L1 (YME1 like 1 ATPase): optic atrophy 11 (OMIM:617302, 1/4)
- NEU1 (neuraminidase 1): sialidosis type 2 (OMIM:256550); Juvenile sialidosis type 2 (ORPHA:93399, frequent); Sialidosis type 1 (ORPHA:812, very frequent); 1 more
- HEXB (hexosaminidase subunit beta): Sandhoff disease, infantile form (ORPHA:309155, frequent); Sandhoff disease (OMIM:268800, 5/5)

Genes in whose patients this phenotype was looked for and not seen (2):
- FUCA1 (alpha-L-fucosidase 1): fucosidosis (OMIM:230000, 0/2)
- GLB1 : GM1 gangliosidosis type 3 (OMIM:230650, 0/3)

Phenotype: Cherry red spot of the macula
Pallor of the perifoveal macula of the retina with appearance of a small circular reddish choroid shape as seen through the fovea centralis due to relative transparency of the macula.
Identifier: HP:0010729
Synonyms: Macular cherry red spot
Parent terms: is a Abnormal retinal arterial/arteriolar morphology; is a Abnormal macular morphology
